# cell septum

Organism: Candida tropicalis MYA-3404
Source: Gene Ontology annotations
Aspect: cellular component
Evidence codes: IEA electronic annotation

A structure composed of peptidoglycan and often chitin in addition to other materials. It usually forms perpendicular to the long axis of a cell or hypha and grows centripetally from the cell wall to the center of the cell and often functions in the compartmentalization of a cell into two daughter cells.

Genes annotated directly: located in, IEA (17):
- BNI1 (formin)
- BNR1 (Bnr1p)
- CBK1 (serine/threonine protein kinase)
- CDC10 (septin)
- CDC12 (septin)
- CDC14 (phosphoprotein phosphatase)
- CDC3 (septin)
- CHS1 (chitin synthase)
- CHS2 (chitin synthase I)
- CHS3 (chitin synthase)
- CHS8 (Chs8p)
- DBF2 (serine/threonine-protein kinase)
- MOB2 (Mob2p)
- PHR1 (Phr1p)
- RSR1 (Ras family GTPase)
- SEP7 (septin)
- UTR2 (Utr2p)

Identifier: GO:0030428
Synonyms: cross wall
Parent terms: is a cellular anatomical structure
Child terms with annotated genes: division septum (1)
